# spinal cord (part 1 of 2)

Organism: Danio rerio
Source: ZFIN single-gene phenotypes, by affected structure or process
Aspect: zebrafish anatomy

Genes whose perturbation gives this phenotype (294):
- ids: (curved dorsal) ids<ia200/ia200> ZDB-PUB-190223-15; (kinked) ids<ia200/ia200> ZDB-PUB-190223-15
- polr1f: (lacks all parts of type ventricular zone radial glial cell) polr1f<hi2573aTg/hi2573aTg> (AB/TU) ZDB-PUB-100910-14
- vsx1: (bifurcated) WT + MO2-vsx1 ZDB-PUB-140123-18
- psenen: (has fewer parts of type primary motor neuron) WT + MO1-psenen ZDB-PUB-060210-19; (primary motor neuron spatial pattern) WT + MO1-psenen ZDB-PUB-060210-19; (primary motor neuron decreased amount) WT + MO1-psenen ZDB-PUB-060210-19
- skib: (malformed) WT + MO1-skib ZDB-PUB-121010-38
- cldn5a: (absent) cldn5a<zf3493/zf3493>; s843Tg ZDB-PUB-201217-6
- dnajc9: (curved) WT + MO1-dnajc9 ZDB-PUB-160121-9
- psen1 (presenilin 1): (decreased thickness) WT + MO3-psen1 ZDB-PUB-071118-32
- unm_tm79c: (degenerate) unm_tm79c<tm79c/tm79c> ZDB-PUB-970210-19
- glra2: (motor neuron physical object quality) WT + MO2-glra2 ZDB-PUB-150916-6
- degs1 (delta 4-desaturase, sphingolipid 1): (oligodendrocyte decreased amount) ck1Tg + MO2-degs1 ZDB-PUB-190109-14
- yug: (degenerate) yug<tc1/tc1> ZDB-PUB-970210-19
- kif1b: (axon decreased length) kif1b<st43/st43>; rw0130aTg (AB) ZDB-PUB-090616-36; (oligodendrocyte morphology) kif1b<st43/st43> ZDB-PUB-090616-36; (axon decreased amount) kif1b<st43/st43>; rw0130aTg (AB) ZDB-PUB-090616-36
- boc: (adaxial-abaxial axis spatial pattern) boc<co24/co24> ZDB-PUB-210601-15; (decreased amount) boc<co24/co24> ZDB-PUB-210601-15; (ventral region decreased amount) boc<co24/co24> ZDB-PUB-210601-15; 4 more
- esco2: (has extra parts of type ventricular zone radial glial cell) esco2<hi2865Tg/hi2865Tg> (AB/TU) ZDB-PUB-100910-14
- cthrc1a: (axon regeneration decreased occurrence) mps1Tg + CRISPR1-cthrc1a ZDB-PUB-210109-17; (axon regeneration decreased occurrence) mps1Tg + MO1-cthrc1a ZDB-PUB-210109-17
- prpf31: (apoptotic process increased occurrence) prpf31<hzu12/hzu12> ZDB-PUB-210123-13
- gata3: (Kolmer-Agduhr neuron undifferentiated) WT + MO1-gata3 ZDB-PUB-100719-30
- ppp1r12a: (has fewer parts of type ventricular zone radial glial cell) ppp1r12a<hi2653Tg/hi2653Tg> (AB/TU) ZDB-PUB-100910-14; (neuron mislocalised) ppp1r12a<hi2653Tg/hi2653Tg> (AB/TU) ZDB-PUB-100910-14; (glial cell (sensu Vertebrata) mislocalised) ppp1r12a<hi2653Tg/hi2653Tg> (AB/TU) ZDB-PUB-100910-14
- appb: (decreased amount) appb<zf3355/zf3355> (AB) ZDB-PUB-200625-3
- tfg: (decreased distribution) ml2Tg + MO2-tfg ZDB-PUB-220824-1; (decreased distribution) ml2Tg + MO1-tfg ZDB-PUB-220824-1; (apoptotic process increased process quality) ml2Tg + MO1-tfg ZDB-PUB-220824-1; 1 more
- evx1 (even-skipped homeobox 1): (has extra parts of type glycinergic neuron) evx1<i232/i232> ZDB-PUB-160222-2; (has fewer parts of type glutamatergic neuron) evx1<i232/i232> ZDB-PUB-160222-2
- cdc73: (oligodendrocyte decreased amount) AB + MO3-cdc73 ZDB-PUB-120702-4
- ache: (Rohon-Beard neuron apoptotic) ache<sb55/sb55> ZDB-PUB-020107-3
- kifbp: (compact myelin decreased amount) kifbp<st23/st23> ZDB-PUB-080209-11; (mitochondrion vacuolated) kifbp<st23/st23> ZDB-PUB-080209-11; (ventral region lacks parts or has fewer parts of type reticulospinal neuron axon) kifbp<st23/st23> ZDB-PUB-161008-3; 15 more
- msi1b: (hypoplastic) knu3Tg + MO1-msi1b ZDB-PUB-120326-17
- nrg1: (myelin sheath decreased amount) nrg1<st152/st152>; ue101Tg/ue101Tg; ue102Tg/ue102Tg ZDB-PUB-221118-4; (myelin sheath decreased amount) nrg1<st150/+>; ue101Tg/ue101Tg; ue102Tg/ue102Tg ZDB-PUB-221118-4; (myelin sheath decreased amount) nrg1<st152/+>; ue101Tg/ue101Tg; ue102Tg/ue102Tg ZDB-PUB-221118-4; 1 more
- tamalin: (neuron increased amount) tamalin<km12/km12>; km13Tg; nkuasgfp1aTg (AB) ZDB-PUB-221115-36; (oligodendrocyte apoptotic) tamalin<km12/+> (AB) ZDB-PUB-221115-36; (apoptotic process increased process quality) tamalin<km12/+> (AB) ZDB-PUB-221115-36; 3 more
- rnf220a: (neuron decreased amount) rnf220a<sdu24/sdu24> ZDB-PUB-190724-42; (neuron spatial pattern) rnf220a<sdu24/sdu24> ZDB-PUB-190724-42
- tdgf1: (morphology) tdgf1<m134/m134> (AB) ZDB-PUB-970210-22
- chaf1b: (degenerate) chaf1b<nt2/nt2> ZDB-PUB-140513-284
- guw: (chromosome broken) guw<m585/m585> (AB) ZDB-PUB-970210-18; (apoptotic) guw<m585/m585> (AB) ZDB-PUB-970210-18
- sonb: (malformed) WT + MO1-sonb ZDB-PUB-160823-8
- exosc2: (motor neuron decreased amount) exosc2<oi1/oi1> ZDB-PUB-201219-1
- gba2: (motor neuron morphology) WT + MO1-gba2 ZDB-PUB-130131-7
- eif2b5: (glioblast apoptotic) eif2b5<zc102/zc102> ZDB-PUB-201212-20; (glioblast apoptotic) eif2b5<zc103/zc103> ZDB-PUB-201212-20
- syngap1b: (apoptotic) nksaigff213aGt; nns14Tg + MO1-syngap1b ZDB-PUB-150418-11
- uts2r3: (asymmetrically curved) uts2r3<ouc2014/ouc2014> ZDB-PUB-230303-42; (spatial pattern) uts2r3<ouc2014/ouc2014> ZDB-PUB-230303-42
- adarb1a: (has fewer parts of type motor neuron) rw0Tg + MO1-adarb1a (AB) ZDB-PUB-140514-8
- etfa: (mitochondrion swollen) etfa<vu463/vu463> ZDB-PUB-130710-30
- pitpnaa (phosphatidylinositol transfer protein, alpha a): (sensory neuron decreased amount) WT + MO1-pitpnaa ZDB-PUB-051031-14
- slc33a1: (motor neuron disorganized) WT + MO1-slc33a1 ZDB-PUB-081217-21; (motor neuron decreased amount) WT + MO1-slc33a1 ZDB-PUB-081217-21
- psd2: (decreased thickness) WT + MO1-psd2 ZDB-PUB-151109-1
- terf2: (degenerate) terfa<hi3678Tg/hi3678Tg> ZDB-PUB-080826-21
- kof: (motor neuron malformed) kof<rw309/rw309> ZDB-PUB-070820-12
- cdh2: (cell spherical) cdh2<tb8/tb8> ZDB-PUB-070912-10; (motor neuron axon guidance disrupted) cdh2<fr7/fr7> ZDB-PUB-020716-24
- shank3a: (apoptotic) nksaigff213aGt; nns14Tg + MO2-shank3a ZDB-PUB-150418-11
- col1a2: (curved) col1a2<sa17981/sa17981> ZDB-PUB-180808-7; (curved) col1a2<dmh15/+> ZDB-PUB-180808-7
- plod2: (curved) plod2<sa1768/sa1768> ZDB-PUB-180808-7
- gdf6a (growth differentiation factor 6a): (lacks parts or has fewer parts of type motor neuron) gdf6a<s327/s327> ZDB-PUB-140513-438
- clu: (apoptotic) WT + MO1-clu ZDB-PUB-141202-9
- adgra2: (anterior region decreased distribution) adgra2<w192/w192> ZDB-PUB-150904-24
- h2az2a: (CNS neuron (sensu Vertebrata) mislocalised) zf148Tg + MO1-h2az2a ZDB-PUB-200227-2
- ihhb: (spinal cord oligodendrocyte cell fate specification disrupted) vu12Tg + MO1-ihhb ZDB-PUB-130201-8; (oligodendrocyte decreased amount) vu12Tg + MO1-ihhb ZDB-PUB-130201-8; (glioblast (sensu Vertebrata) decreased amount) WT + MO1-ihhb ZDB-PUB-130201-8; 4 more
- col1a1b: (curved) col1a1b<dmh29/+> ZDB-PUB-180808-7
- fig4a: (vacuolated) fig4a<cq35/cq35> (AB) ZDB-PUB-210429-6
- vangl2: (duplicated) vangl2<m209/m209> ZDB-PUB-070330-43
- ypel3 (yippee-like 3): (absent) ypel3<b1310/b1310>; vu16Tg; vu234Tg ZDB-PUB-200617-20
- gmds: (glial cell decreased amount) gmds<p31erb/p31erb> ZDB-PUB-101115-11; (glial cell decreased amount) WT + MO2-gmds ZDB-PUB-101115-11
- il7r: (oligodendrocyte decreased amount) WT + MO2-il7r ZDB-PUB-170419-10
- ift54: (ependymal cell has fewer parts of type ependymal cell motile cilium) traf3ip1<tp49d/tp49d> ZDB-PUB-180731-1; (motile cilium assembly decreased occurrence) traf3ip1<tp49d/tp49d> ZDB-PUB-180731-1
- pikfyve: (vacuolated) pikfyve<cq92/cq92> (AB) ZDB-PUB-210429-6
- ap1g2: (neuron decreased amount) WT + MO1-ap1g2 ZDB-PUB-170405-7
- pou5f3: (has fewer parts of type ventricular zone radial glial cell) pou5f3<hi349Tg/hi349Tg> (AB/TU) ZDB-PUB-100910-14
- cep55l: (motor neuron spatial pattern) cep55l<uy25/uy25>; rw0Tg ZDB-PUB-190801-24
- cenph: (apoptotic) WT + MO1-cenph + MO2-cenph + MO5-tp53 ZDB-PUB-100625-28; (opaque) WT + MO1-cenph + MO2-cenph + MO5-tp53 ZDB-PUB-100625-28; (apoptotic) cenph<tsu055Gt/tsu055Gt> ZDB-PUB-100625-28; 1 more
- rgs4: (has fewer parts of type spinal cord neuron) rgs4<kbc2/kbc2>; knu3Tg ZDB-PUB-210629-12; (cell population proliferation increased occurrence) rgs4<kbc2/kbc2> ZDB-PUB-210629-12; (neuron differentiation decreased occurrence) rgs4<kbc2/kbc2> ZDB-PUB-210629-12
- csf1ra: (protruding into central canal) csf1ra<j4blue/j4blue>; zf305Tg ZDB-PUB-111019-5
- med23: (increased amount) cf2Tg + MO2-med23 ZDB-PUB-150108-7
- agtpbp1: (apoptotic process increased process quality) WT + MO2-agtpbp1 ZDB-PUB-140513-128
- unm_tl43f: (degenerate) unm_tl43f<tl43f/tl43f> ZDB-PUB-970210-19
- rab11fip4a: (apoptotic) WT + MO1-rab11fip4a ZDB-PUB-060210-4
- slc12a2l: (central nervous system myelination decreased process quality) slc12a2l<ue58/ue58>; ue2Tg ZDB-PUB-200505-3; (myelin sheath deformed) slc12a2l<ue58/ue58>; ue2Tg ZDB-PUB-200505-3
- cln3: (astrocyte increased amount) TL + MO1-cln3 ZDB-PUB-160622-4
- exosc5: (morphology) zf148Tg + CRISPR1-exosc5 ZDB-PUB-200805-1
- ewsr1b: (neuron disorganized) WT + MO1-ewsr1b ZDB-PUB-071009-8; (apoptotic) WT + MO1-ewsr1b ZDB-PUB-071009-8
- nop56: (apoptotic process increased process quality) nop56<sa12582/sa12582> ZDB-PUB-220827-10; (serotonergic neuron decreased amount) nop56<sa12582/sa12582> ZDB-PUB-220827-10
- gabra2a: (decreased amount) AB + MO1-gabra2a ZDB-PUB-171113-12
- olig2 (oligodendrocyte lineage transcription factor 2): (lacks parts or has fewer parts of type oligodendrocyte) WT + MO1-olig2 ZDB-PUB-020812-2; (motor neuron decreased amount) vu12Tg + MO4-olig2 ZDB-PUB-090302-28; (lacks all parts of type primary motor neuron) WT + MO1-olig2 ZDB-PUB-020812-2; 1 more
- cdk5: (motor neuron increased amount) rw0Tg + MO2-cdk5 ZDB-PUB-090616-60
- loxa: (neuron disorganized) WT + MO2-loxa ZDB-PUB-080512-9; (neuron decreased amount) WT + MO2-loxa ZDB-PUB-080512-9
- flt1: (has fewer parts of type CNS neuron (sensu Vertebrata)) knu3Tg; s896Tg + MO3-flt1 ZDB-PUB-110518-42
- thsd7aa: (decreased amount) AB + MO1-thsd7aa ZDB-PUB-160804-9
- eif2b2: (glioblast apoptotic) eif2b2<sa17223/sa17223> ZDB-PUB-201212-20
- tbx16: (motor neuron increased amount) tbx16<b104/b104> ZDB-PUB-170712-14; (neuron disorganized) tbx16<b104/b104> ZDB-PUB-170712-14; (neuron increased amount) tbx16<b104/b104> ZDB-PUB-170712-14; 1 more
- sulf1: (has fewer parts of type oligodendrocyte) vu17Tg; vu19Tg + MO5-sulf1 ZDB-PUB-140403-4; (has fewer parts of type Kolmer-Agduhr neuron) WT + MO5-sulf1 ZDB-PUB-140403-4; (has fewer parts of type spinal cord interneuron) WT + MO5-sulf1 ZDB-PUB-140403-4; 10 more
- sdc4: (increased amount) AB + MO3-sdc4 ZDB-PUB-160505-3; (ventral region increased amount) AB + MO3-sdc4 ZDB-PUB-160505-3; (dorsal region increased amount) AB + MO3-sdc4 ZDB-PUB-160505-3
- fer1l6: (curvature) WT + MO1-fer1l6 ZDB-PUB-181206-11; (increased curvature) fer1l6<sa16199/sa16199> ZDB-PUB-181206-11; (curvature) WT + MO2-fer1l6 ZDB-PUB-181206-11
- phox2bb: (axon increased thickness) nig2Tg + MO3-phox2bb ZDB-PUB-210529-12; (axon decreased length) nig2Tg + MO3-phox2bb ZDB-PUB-210529-12
- lpin1a (lipin 1a): (decreased amount) AB + MO2-lpin1a ZDB-PUB-210120-2
- myd88: (single fate stem cell decreased amount) myd88<hu3568>; tum109Tg; ue2Tg ZDB-PUB-200222-12
- ednrba: (ventral region has extra parts of type oligodendrocyte) ednrba<tlf802/tlf802>; ue1Tg ZDB-PUB-191030-1; (oligodendrocyte increased amount) ednrba<tlf802/tlf802>; ue1Tg ZDB-PUB-191030-1
- gdf3: (neuron absent) gdf3<zy51/zy51> (AB) ZDB-PUB-171117-6; (neuron absent) gdf3<zy52/zy52> (AB) ZDB-PUB-171117-6
- gpr17: (increased amount) gpr17<bn1/bn1>; ue1Tg ZDB-PUB-220922-3; (increased amount) gpr17<bn1/bn1>; vu17Tg ZDB-PUB-220922-3; (oligodendrocyte decreased amount) gpr17<bn1/bn1>; ue101Tg; ue102Tg ZDB-PUB-220922-3; 5 more
- plxna3: (axon increased branchiness) plxna3<p13umal/p13umal> ZDB-PUB-150108-4; (primary motor neuron malformed) plxna3<rw413/rw413> ZDB-PUB-070820-12; (primary motor neuron malformed) plxna3<rw260/rw260> ZDB-PUB-070820-12; 3 more
- neflb: (apoptotic process increased occurrence) AB + MO1-neflb ZDB-PUB-181221-6; (neuron decreased amount) AB + MO1-neflb ZDB-PUB-181221-6; (axon decreased thickness) AB + MO1-neflb ZDB-PUB-181221-6; 1 more
- cdc6: (mitotic sister chromatid segregation disrupted) cdc6<tsu4305/tsu4305> ZDB-PUB-171007-1; (morphology) cdc6<tsu21cd/tsu21cd> ZDB-PUB-171007-1
- abhd12: (decreased amount) WT + MO3-abhd12 ZDB-PUB-161129-6
- vdrb: (increased amount) AB + MO2-vdrb + MO4-tp53 ZDB-PUB-190627-2
- atcaya: (motor neuron axon guidance decreased process quality) WT + MO1-atcaya ZDB-PUB-150908-8; (motor neuron axon guidance decreased process quality) WT + MO2-atcaya ZDB-PUB-150908-8
- notch1a: (anterior region has extra parts of type Mauthner neuron axon) ue1Tg; ue2Tg + MO5-notch1a ZDB-PUB-180410-1
- vmp1: (autophagy process quality) vmp1<jt3/jt3> (RW) ZDB-PUB-190919-1
- slc6a6b: (apoptotic) WT + MO1-slc6a6b ZDB-PUB-080415-17
- chm: (curvature) chm<ru848/ru848> ZDB-PUB-090106-39
- ift38: (curved) cluap1<hi3959aTg/hi3959aTg> ZDB-PUB-160129-9
- leo1: (oligodendrocyte decreased amount) leo1<knu6/knu6>; vu12Tg ZDB-PUB-120702-4; (oligodendrocyte decreased amount) leo1<knu6/knu6> ZDB-PUB-120702-4
- tfeb: (central nervous system myelination increased occurrence) tfeb<st120/+>; tfeb<st121/+> (TL) ZDB-PUB-181107-12; (dorsal region has extra parts of type oligodendrocyte myelin sheath) tfeb<st120/+>; tfeb<st121/+> (TL) ZDB-PUB-181107-12
- ewsr1a: (neuron disorganized) WT + MO1-ewsr1a ZDB-PUB-071009-8; (apoptotic) WT + MO1-ewsr1a ZDB-PUB-071009-8
- ccm2: (morphology) y1Tg + CRISPR1-ccm2 + CRISPR2-ccm2 + CRISPR3-ccm2 + CRISPR4-ccm2 ZDB-PUB-210521-4
- col1a1a: (curved) col1a1a<dmh14/+> ZDB-PUB-180808-7; (curved) col1a1a<dc124/+> ZDB-PUB-180808-7; (curved) col1a1a<tt281/tt281> ZDB-PUB-180808-7; 1 more
- prmt8b: (neuron decreased amount) WT + MO2-prmt8b ZDB-PUB-130416-8
- syn3: (neuron projection decreased distribution) nl1Tg + MO1-syn3 (AB) ZDB-PUB-221212-1; (neuron projection decreased length) nl1Tg + MO1-syn3 (AB) ZDB-PUB-221212-1; (neuron projection absent) sb2Tg + MO1-syn3 (AB) ZDB-PUB-221212-1
- sat: (degenerate) sat<m465/m465> (AB) ZDB-PUB-970210-18
- zc4h2: (motor neuron decreased branchiness) WT + MO1-zc4h2 ZDB-PUB-130603-5; (motor neuron decreased length) WT + MO1-zc4h2 ZDB-PUB-130603-5
- cdx4: (decreased length) WT + MO1-cdx4 ZDB-PUB-070523-17
- scrt2: (has extra parts of type neuron) knu3Tg + MO2-scrt2 ZDB-PUB-130408-9; (has extra parts of type neuron) WT + MO2-scrt2 + MO4-tp53 ZDB-PUB-130408-9; (has extra parts of type neuron) WT + MO2-scrt2 ZDB-PUB-130408-9; 2 more
- ocrl: (apoptotic) ocrl<umc5Tg/umc5Tg> ZDB-PUB-120111-6
- cfap298: (cerebrospinal fluid circulation decreased occurrence) cfap298<tm304/tm304> (AB/TL) ZDB-PUB-180921-2; (epithelial cilium movement involved in extracellular fluid movement decreased occurrence) cfap298<tm304/tm304> (AB/TL) ZDB-PUB-180921-2
- mtor (mechanistic target of rapamycin kinase): (oligodendrocyte decreased amount) mtor<xu015Gt/xu015Gt> ZDB-PUB-151106-4; (has fewer parts of type oligodendrocyte) mtor<xu015Gt/xu015Gt> ZDB-PUB-151106-4; (central nervous system myelination decreased occurrence) mtor<xu015Gt/xu015Gt> ZDB-PUB-151106-4; 1 more
- hmx3a: (GABAergic neuron increased amount) hmx3a<su3/su3> ZDB-PUB-201021-11; (glutamatergic neuron decreased amount) hmx3a<su3/su3> ZDB-PUB-201021-11; (inhibitory interneuron increased amount) hmx3a<su3/su3> ZDB-PUB-201021-11
- cntn1b: (myelin sheath surrounding spinal cord neuronal cell body) cntn1b<tum204/tum204>; ue2Tg ZDB-PUB-191024-2; (central nervous system myelin formation decreased process quality) cntn1b<tum204/tum204>; ue2Tg ZDB-PUB-191024-2
- mia2 (MIA SH3 domain ER export factor 2): (increased distribution) mia2<mw91/mw91>; mw85Tg ZDB-PUB-210114-16; (lysosome increased amount) mia2<mw91/mw91>; mw85Tg ZDB-PUB-210114-16; (increased amount) mia2<mw91/mw91>; mw85Tg ZDB-PUB-210114-16
- lingo1b: (curved) WT + MO2-lingo1b ZDB-PUB-140102-9; (curved) WT + MO3-lingo1b ZDB-PUB-140102-9
- ap1g1: (neuron decreased amount) WT + MO2-ap1g1 ZDB-PUB-170405-7
- sox2: (neuron differentiation decreased process quality) sox2<zf3399/zf3399>; ml2Tg ZDB-PUB-200422-124; (neuron differentiation decreased process quality) ml2Tg + MO7-sox2 ZDB-PUB-200422-124
- coasy (Coenzyme A synthase): (neuron decreased distribution) AB + MO1-coasy ZDB-PUB-161129-5
- sec63: (axon morphology) sec63<st67/st67> ZDB-PUB-120807-44; (node of Ranvier morphology) sec63<st67/st67> ZDB-PUB-120807-44; (node of Ranvier decreased amount) sec63<st67/st67> ZDB-PUB-120807-44
- sox10: (dorsal side apoptotic) sox10<t3/t3> ZDB-PUB-011109-12
- hmgn1b: (decreased amount) vu19Tg + MO1-hmgn1b + MO2-hmgn1b ZDB-PUB-190925-13
- lrrk2: (has fewer parts of type neuron) AB + MO3-lrrk2 ZDB-PUB-160608-2
- exosc3: (curved) WT + MO2-exosc3 ZDB-PUB-120503-11; (decreased thickness) WT + MO2-exosc3 ZDB-PUB-120503-11; (curved) WT + MO1-exosc3 ZDB-PUB-120503-11
- sin3b: (ossification process quality) sin3b<sbu65/sbu65> ZDB-PUB-170830-2
- ctcf: (increased distribution) ctcf<upo370/upo370> ZDB-PUB-210915-2
- prdm12b: (ventral region decreased size) WT + MO1-prdm12b ZDB-PUB-190301-1; (lacks all parts of type CiA) WT + MO1-prdm12b ZDB-PUB-140513-348; (lacks all parts of type CiA) WT + MO2-prdm12b ZDB-PUB-140513-348
- prpf4: (cell death increased occurrence) prpf4<tsu243Tg/tsu243Tg> ZDB-PUB-180904-3; (increased amount) prpf4<tsu243Tg/tsu243Tg> ZDB-PUB-180904-3
- matn1: (apoptotic DNA fragmentation increased process quality) WT + MO3-matn1 ZDB-PUB-140123-12
- twist2: (bent) twist2<zf2114/zf2114> ZDB-PUB-180805-5; (bent) twist2<zf2115/zf2115> ZDB-PUB-180805-5
- gdpd5a: (decreased amount) WT + MO1-gdpd5a ZDB-PUB-171206-2
- nsfa: (myelination decreased process quality) nsfa<st53/st53> ZDB-PUB-230408-44
- sulf2a: (motor neuron decreased amount) vu17Tg + MO3-sulf2a ZDB-PUB-210110-5; (smoothened signaling pathway increased occurrence) vu17Tg; vu19Tg + MO1-sulf2a ZDB-PUB-210110-5; (oligodendrocyte decreased amount) sulf2a<ups9/ups9>; vu12Tg ZDB-PUB-210110-5; 9 more
- mak16 (MAK16 homolog (S. cerevisiae)): (lacks all parts of type ventricular zone radial glial cell) mak16<hi1055aTg/hi1055aTg> (AB/TU) ZDB-PUB-100910-14
- sox11b: (ependymal cell proliferative) WT + MO2-sox11b ZDB-PUB-101027-7
- tert: (curvature) tert<hu3430/hu3430> ZDB-PUB-130709-19
- celsr3: (spatial pattern) sb2Tg + MO5-celsr3 (AB/TL) ZDB-PUB-240303-6; (spatial pattern) sb2Tg + MO4-celsr3 (AB/TL) ZDB-PUB-240303-6; (morphology) sb2Tg + CRISPR1-celsr3 + CRISPR2-celsr3 + CRISPR3-celsr3 + CRISPR4-celsr3 + CRISPR5-celsr3 + CRISPR6-celsr3 (AB/TL) ZDB-PUB-240303-6; 6 more
- glra4a: (decreased distribution) nns6Tg; udm101Tg; zf168Tg + MO1-glra4a ZDB-PUB-180728-2; (decreased amount) nns6Tg; udm101Tg; zf168Tg + MO1-glra4a ZDB-PUB-180728-2; (neuronal stem cell decreased amount) WT + MO1-glra4a ZDB-PUB-180728-2; 3 more
- abcd1: (oligodendrocyte spatial pattern) abcd1<sa509/sa509>; vu19Tg ZDB-PUB-170916-8; (oligodendrocyte decreased amount) abcd1<sa509/sa509>; vu19Tg ZDB-PUB-170916-8; (oligodendrocyte decreased amount) abcd1<sa509/sa509>; vu19Tg ZDB-PUB-210311-7; 4 more
- ascc1: (motor neuron mislocalised) WT + MO1-ascc1 ZDB-PUB-160301-4; (motor neuron mislocalised) WT + MO2-ascc1 ZDB-PUB-160301-4
- prickle1a: (duplicated) WT + MO1-prickle1a ZDB-PUB-070330-43
- mag: (myelin sheath decreased length) mag<tum202/tum202>; ue2Tg ZDB-PUB-191024-2; (central nervous system myelin formation decreased process quality) mag<tum202/tum202>; ue2Tg ZDB-PUB-191024-2
- chd1l: (oligodendrocyte decreased amount) chd1l<sa14029/+>; vu12Tg (AB, TL) ZDB-PUB-240731-4; (decreased distribution) chd1l<sa14029/+>; vu12Tg (AB, TL) ZDB-PUB-240731-4
- met: (glial cell migration decreased process quality) met<uva38/uva38>; vu12Tg/vu12Tg ZDB-PUB-210928-12; (glial cell proliferation decreased frequency) met<uva38/uva38>; vu12Tg/vu12Tg; vu234Tg/vu234Tg ZDB-PUB-210928-12; (glioblast decreased amount) met<uva38/uva38>; vu12Tg/vu12Tg; vu234Tg/vu234Tg ZDB-PUB-210928-12
- hoxb5b: (decreased amount) hoxb5b<hza5/hza5> ZDB-PUB-200804-7; (decreased amount) WT + MO2-hoxb5b ZDB-PUB-200804-7
- pmm2: (secondary motor neuron increased amount) ml2Tg + MO2-pmm2 ZDB-PUB-120909-7
- kif11: (has extra parts of type ventricular zone radial glial cell) kif11<hi3112aTg/hi3112aTg> (AB/TU) ZDB-PUB-100910-14
- gbx1: (decreased length) WT + MO2-gbx1 ZDB-PUB-090407-14; (decreased length) WT + MO1-gbx1 ZDB-PUB-090407-14
- gria4a: (central nervous system myelination decreased process quality) gria4a<uva43/uva43>; ue2Tg ZDB-PUB-210513-3; (glial cell migration decreased process quality) gria4a<uva43/uva43>; ue2Tg; vu19Tg ZDB-PUB-210513-3; (central nervous system myelination decreased process quality) gria4a<uva43/+>; ue2Tg ZDB-PUB-210513-3; 7 more
- znf488: (glioblast (sensu Vertebrata) decreased amount) znf488<co49/co49>; co28Tg ZDB-PUB-200719-15; (glioblast (sensu Vertebrata) mislocalised dorsally) znf488<co49/co49>; vu12Tg ZDB-PUB-200719-15; (decreased amount) znf488<co49/co49> ZDB-PUB-200719-15; 2 more
- pcgf1: (curved) pcgf1<ul1/ul1> (TU) ZDB-PUB-160722-2
- surf1: (decreased size) surf1<cri2/cri2> ZDB-PUB-230822-51; (decreased size) surf1<cri1/cri1> ZDB-PUB-230822-51
- agrn: (neuron decreased amount) knu3Tg + MO2-agrn ZDB-PUB-061205-2

Identifier: ZFA:0000075
Synonyms: medulla spinalis
Parent terms: is a anatomical entity; is a cavitated compound organ; part of central nervous system
Child terms with annotated genes: dorsal funiculus (2); ventral funiculus (2); spinal cord interneuron (48); floor plate spinal cord region (8); central canal (55); roof plate spinal cord region (3); spinal nerve root (3)
